Disease: autosomal recessive intellectual developmental disorder 38
Species: Drosophila melanogaster
Database: Alliance of Genome Resources disease annotations
Description: An autosomal recessive intellectual developmental disorder that has material basis in homozygous mutation in the HERC2 gene on chromosome 15q13.
Identifier: DOID:0081203
Synonyms: developmental delay with autism spectrum disorder and gait instability; mental retardation, autosomal recessive 38; MRT38
Parent terms: is a autosomal recessive intellectual developmental disorder
Evidence codes: IEA electronic annotation

Associated genes (1):
- HERC2 (HECT and RLD domain containing protein 2): implicated via orthology, IEA based on HERC2 (Hsa)
